# rno-miR-203a-5p

Organism: Rattus norvegicus
Source: miRDB v6.0
Method: targets predicted by MirTarget, scored from 50 to 100; a score above 80 is most likely real

Predicted targets, score 80 to 90 (23):
Stard10, Atad2b, Rab20, Eaf1, Mex3c, Smox, Ess2, Psg19, Etnk1, Prl3c1, Macf1, Ackr2, Cetn4, Dock9, Cnot6l, Dffa, Lasp1, Crebrf, Spock3, Zc3h6, Colq, Fhl3, Prkcb

Predicted targets, score 90 to 100 (8):
Atad1, Camk1d, Cdk8, Dact2, Drgx, Mmp10, Reep6, Ube3a
